Disease: microcephaly
Species: Caenorhabditis elegans
Database: Alliance of Genome Resources disease annotations
Description: A congenital nervous system abnormality that is characterized by a significantly smaller than normal head in infants.
Identifier: DOID:10907
Synonyms: Congenital microcephaly; Microcephalies; microcephalus; microencephaly; Severe Congenital Microcephalies; Severe Congenital Microcephaly
Parent terms: is a congenital nervous system abnormality; is a Malformations of Cortical Development, Group I; is a Craniofacial Abnormalities
Child terms with annotated genes: PHGDH deficiency (1); PSAT deficiency (1); neurodevelopmental disorder with microcephaly, absent speech, and hypotonia (1); Warburg micro syndrome (4); porencephaly (2); microcephaly with or without chorioretinopathy, lymphedema, or mental retardation (1); Mowat-Wilson syndrome (1); MEHMO syndrome (1); syndromic X-linked intellectual disability Najm type (4); Christianson syndrome (1); Seckel syndrome 1 (1); Seckel syndrome 2 (1); primary microcephaly (21); Zaki syndrome (1); spastic tetraplegia, thin corpus callosum, and progressive microcephaly (1); neurodevelopmental disorder with microcephaly, ataxia, and seizures (1); Li-Takada-Miyake syndrome (1); neurodevelopmental disorder with ataxia and brain abnormalities (1); neurodevelopmental disorder with dysmorphic facies, brain anomalies, and seizures (1); microcephaly, epilepsy, and diabetes syndrome (2); neurodevelopmental disorder with microcephaly, cortical malformations, and spasticity (1); Neu-Laxova syndrome 1 (1); mandibulofacial dysostosis, Guion-Almeida type (1); microcephaly, seizures, and developmental delay (1); mosaic variegated aneuploidy syndrome (3); Galloway-Mowat syndrome (8); microcephaly, growth deficiency, seizures, and brain malformations (1); intellectual developmental disorder with abnormal behavior, microcephaly, and short stature (1); microcephaly-micromelia syndrome (1); infantile cerebral and cerebellar atrophy with postnatal progressive microcephaly (1); Kaufman oculocerebrofacial syndrome (1); Cohen syndrome (1); cleft palate, cardiac defects, and intellectual disability (1); syndromic microphthalmia 13 (1); CK syndrome (1); lissencephaly 3 (9); lissencephaly 4 (1); lissencephaly 6 (2); Microcephaly, Growth Restriction, and Increased Sister Chromatid Exchange (3)
Evidence codes: IEA electronic annotation; IMP mutant phenotype

Associated genes (60):
- aars-2 (Alanine--tRNA ligase, cytoplasmic): implicated via orthology, IEA based on ALA1 (Sce)
- adr-2 (Double-stranded RNA-specific adenosine deaminase adr-2): implicated via orthology, IEA based on ADARB1 (Hsa)
- asns-1 (Asparagine synthetase): implicated via orthology, IEA based on ASNS (Hsa)
- asns-2 (Asparagine synthetase): implicated via orthology, IEA based on ASNS (Hsa)
- aspm-1 (Calponin-homology (CH) domain-containing protein): implicated via orthology, IEA based on Aspm (Mmu), asp (Dme), aspm (Dre) | implicated, IMP PMID:19219036
- B0024.11 (Putative pseudouridine synthase B0024.11): implicated via orthology, IEA based on PUS7 (Sce)
- ben-1 (Tubulin beta chain): implicated via orthology, IEA based on Tubb5 (Mmu)
- cars-1 (Cysteine--tRNA ligase, cytoplasmic): implicated via orthology, IEA based on CARS1 (Hsa), CRS1 (Sce)
- cka-1 (Choline/ethanolamine kinase): implicated via orthology, IEA based on CKI1 (Sce)
- cka-2 (Choline kinase A2): implicated via orthology, IEA based on CKI1 (Sce)
- ckb-1 (Choline kinase B1): implicated via orthology, IEA based on CKI1 (Sce)
- ckb-2 (Choline kinase B2): implicated via orthology, IEA based on CKI1 (Sce)
- ckb-3 (Putative choline kinase B3): implicated via orthology, IEA based on CKI1 (Sce)
- ckb-4 (Choline/ethanolamine kinase): implicated via orthology, IEA based on CKI1 (Sce)
- copb-1 (Coatomer subunit beta): implicated via orthology, IEA based on COPB1 (Hsa)
- copb-2 (putative coatomer subunit beta'): implicated via orthology, IEA based on Copb2 (Mmu)
- cyk-1 (WAPL domain-containing protein): implicated via orthology, IEA based on dia (Dme)
- cyn-12 (Peptidyl-prolyl cis-trans isomerase): implicated via orthology, IEA based on Ppil1 (Mmu)
- dna-2 (DNA replication ATP-dependent helicase/nuclease DNA2): implicated via orthology, IEA based on DNA2 (Sce)
- dohh-1 (Deoxyhypusine hydroxylase): implicated via orthology, IEA based on DOHH (Hsa)
- dtmk-1 (Thymidylate kinase): implicated via orthology, IEA based on DTYMK (Hsa)
- dyci-1 (WD_REPEATS_REGION domain-containing protein): implicated via orthology, IEA based on DYNC1I2 (Hsa)
- eat-6 (Sodium/potassium-transporting ATPase subunit alpha): implicated via orthology, IEA based on ATP1A2 (Hsa)
- eco-1 (N-acetyltransferase ESCO2): implicated via orthology, IEA based on ESCO2 (Hsa)
- eftu-2 (Tr-type G domain-containing protein): implicated via orthology, IEA based on EFTUD2 (Hsa)
- exoc-7 (Exocyst complex component 7): implicated via orthology, IEA based on exoc7 (Dre)
- exos-1 (Exosome complex component CSL4 homolog): implicated via orthology, IEA based on CSL4 (Sce)
- F47G4.4 (WD_REPEATS_REGION domain-containing protein): implicated via orthology, IEA based on kat80 (Dme)
- F47G4.5 (Katanin_con80 domain-containing protein): implicated via orthology, IEA based on kat80 (Dme)
- famk-1 (Extracellular serine/threonine protein kinase CeFam20): implicated via orthology, IEA based on FAM20C (Hsa)
- hpo-12 (Mitochondrial thiamine pyrophosphate carrier): implicated via orthology, IEA based on SLC25A19 (Hsa)
- iff-1 (Eukaryotic translation initiation factor 5A;Eukaryotic translation initiation factor 5A-1;Translation elongation factor IF5A C-terminal domain-containing protein): implicated via orthology, IEA based on EIF5A (Hsa)
- lem-4 (Ankyrin repeat and LEM domain-containing protein 2 homolog): implicated via orthology, IEA based on Ankle2 (Dme)
- manf-1 (Mesencephalic astrocyte-derived neurotrophic factor homolog): implicated via orthology, IEA based on MANF (Hsa)
- mdf-1 (uncharacterized protein): implicated via orthology, IEA based on Mad1 (Dme)
- mdf-2 (HORMA domain-containing protein;Mitotic spindle assembly checkpoint protein MAD2A): implicated via orthology, IEA based on mad2 (Dme)
- mec-12 (Detyrosinated tubulin alpha-3 chain): implicated via orthology, IEA based on TUBA1A (Hsa)
- met-1 (Histone-lysine N-methyltransferase): implicated via orthology, IEA based on NSD1 (Hsa)
- nars-1 (Asparagine--tRNA ligase, cytoplasmic): implicated via orthology, IEA based on NARS1 (Hsa)
- nud-2 (Protein nud-2): implicated via orthology, IEA based on NDE1 (Hsa)
- pbs-6 (Proteasome subunit beta type-1): implicated via orthology, IEA based on PSMB1 (Hsa), psmb1 (Dre)
- R05D11.9 (Sphingomyelin phosphodiesterase 4): implicated via orthology, IEA based on SMPD4 (Hsa)
- R10H10.7 (TTI1 C-terminal TPR domain-containing protein): implicated via orthology, IEA based on TTI1 (Hsa)
- rad-50 (DNA repair protein rad-50;Zinc-hook domain-containing protein): implicated via orthology, IEA based on RAD50 (Hsa)
- rha-2 (Putative ATP-dependent RNA helicase rha-2): implicated via orthology, IEA based on ECM16 (Sce)
- shk-1 (Potassium voltage-gated channel protein shk-1): implicated via orthology, IEA based on KCNA4 (Hsa)
- sorf-2 (Suppressor of organelle fusion 2): implicated via orthology, IEA based on Wdr81 (Dme)
- spop-1 (Speckle-type POZ protein homolog): implicated via orthology, IEA based on SPOP (Hsa)
- tba-2 (Tubulin alpha-2 chain): implicated via orthology, IEA based on TUBA1A (Hsa)
- tba-4 (Tubulin alpha chain): implicated via orthology, IEA based on TUBA1A (Hsa)
- tbb-1 (Tubulin beta chain): implicated via orthology, IEA based on Tubb5 (Mmu)
- tbb-4 (Tubulin beta-4 chain): implicated via orthology, IEA based on Tubb5 (Mmu)
- trmt-10A (tRNA (guanine(9)-N(1))-methyltransferase): implicated via orthology, IEA based on TRM10 (Sce), TRMT10A (Hsa)
- tut-2 (Cytoplasmic tRNA 2-thiolation protein 2): implicated via orthology, IEA based on CTU2 (Hsa)
- ufd-3 (PUL domain-containing protein;Ubiquitin fusion degradation protein 3 homolog): implicated via orthology, IEA based on PLAA (Hsa)
- uig-1 (PH domain-containing protein;Protein vav): implicated via orthology, IEA based on PLEKHG2 (Hsa)
- W04A8.1 (BRCT domain-containing protein;protein-serine/threonine phosphatase): implicated via orthology, IEA based on Mcph1 (Mmu)
- wars-1 (Tryptophan--tRNA ligase, cytoplasmic): implicated via orthology, IEA based on WARS1 (Hsa)
- wdfy-3 (WD repeat and FYVE domain-containing protein 3): implicated via orthology, IEA based on WDFY3 (Hsa)
- wdr-62 (Cep57 centrosome microtubule-binding domain-containing protein;Protein kinase domain-containing protein;WD Repeat protein;WD_REPEATS_REGION domain-containing protein): implicated via orthology, IEA based on Wdr62 (Dme)

Further genes annotated to more specific terms (69):
- wdr-4 (tRNA (guanine-N(7)-)-methyltransferase non-catalytic subunit)
- F26H9.5 (putative phosphoserine aminotransferase)
- dnsn-1 (Downstream Neighbor of SoN homolog)
- oxi-1 (Ubiquitin-protein ligase E3B)
- W03F8.4 (EKC/KEOPS complex subunit TPRKB)
- smc-5 (Structural maintenance of chromosomes protein 5)
- W09G3.8 (Immediate early response 3-interacting protein 1)
- npp-5 (Nuclear pore complex protein 5)
- C09D4.1 (putative MFS-type transporter C09D4.1)
- ifc-1 (Intermediate filament protein ifc-1)
- let-2 (Collagen alpha-2(IV) chain)
- cdk-4 (Cyclin-dependent kinase 4 homolog)
- gon-4 (GON-4-like protein)
- phdh-1 (D-3-phosphoglycerate dehydrogenase)
- tba-1 (Tubulin alpha chain)
- ZK1248.11 (E3 SUMO-protein ligase NSE2)
- kin-20 (Casein kinase I isoform delta)
- citk-2 (Phorbol-ester/DAG-type domain-containing protein)
- atl-1 (Serine/threonine-protein kinase ATR;non-specific serine/threonine protein kinase)
- rbg-2 (Rab3 GTPase-activating protein regulatory subunit)
- com-1 (DNA endonuclease activator Ctp1 C-terminal domain-containing protein)
- bub-1 (Mitotic checkpoint serine/threonine-protein kinase bub-1)
- tftc-3 (TPR_REGION domain-containing protein)
- F21D5.5 (uncharacterized protein)
- bmk-1 (Kinesin-like protein)
- C35D10.10 (Thioredoxin-related transmembrane protein 2 homolog)
- ifb-2 (Intermediate filament protein ifb-2)
- emb-9 (Collagen alpha-1(IV) chain)
- F52C12.6 (Protein kinase domain-containing protein;non-specific serine/threonine protein kinase)
- hmg-1.2 (High mobility group protein 1.2)
- mua-6 (Intermediate filament protein ifa-2)
- ifd-1 (Intermediate filament protein ifd-1)
- ifa-3 (Intermediate filament protein ifa-3)
- tba-7 (Tubulin alpha chain)
- npp-15 (Nuclear pore complex protein 15)
- F59A2.5 (L antigen family member 3)
- ifa-1 (Intermediate filament protein A;Intermediate filament protein ifa-1)
- nhx-5 (Sodium/hydrogen exchanger)
- ZC434.4 (Ribosomal RNA-processing protein 7 homolog)
- pch-2 (Putative pachytene checkpoint protein 2)
- alx-1 (Apoptosis-linked gene 2-interacting protein X 1)
- glt-4 (Amino acid transporter;Putative sodium-dependent excitatory amino acid transporter glt-4)
- F28C6.8 (Phosphatidylglycerophosphatase and protein-tyrosine phosphatase 1)
- rpl-10L (Large ribosomal subunit protein uL16)
- mig-14 (Protein wntless homolog)
- tba-9 (Tubulin alpha chain)
- sars-1 (putative serine--tRNA ligase, cytoplasmic)
- F32D8.14 (Protein YIPF)
- Y71H2AM.1 (N(6)-L-threonylcarbamoyladenine synthase)
- hcp-6 (Condensin-2 complex subunit hcp-6)
- Y48C3A.18 (Threonylcarbamoyl-AMP synthase)
- eif-2gamma (protein-synthesizing GTPase)
- hsd-1 (3beta-hydroxysteroid dehydrogenase/Delta(5)-Delta(4) isomerase 1)
- dpy-28 (Condensin complex subunit 1)
- unc-62 (Homeobox protein unc-62)
- tbc-20 (Rab-GAP TBC domain-containing protein)
- lin-2 (Protein lin-2)
- mdt-17 (Mediator of RNA polymerase II transcription subunit 17)
- kin-19 (Casein kinase I isoform alpha)
- vps-13A (Vacuolar protein sorting-associated protein 13)
- him-6 (RecQ-like DNA helicase blm-1)
- tba-5 (Tubulin alpha chain)
- tba-6 (Tubulin alpha chain)
- tba-8 (Tubulin alpha-8 chain)
- lmn-1 (Lamin-1)
- zag-1 (Zinc finger E-box-binding homeobox protein zag-1)
- rab-18 (Ras-related protein Rab-18)
- E03H4.8 (COPA/B second beta-propeller domain-containing protein)
- rbg-1 (Rab3 GTPase-activating protein catalytic subunit)
